GO term: otic placode formation
Species: Homo sapiens
Database: Gene Ontology annotations
Description: The initial developmental process that will lead to the formation of the vertebrate inner ear. The otic placode forms as a thickening of the head ectoderm adjacent to the developing hindbrain.
Identifier: GO:0043049
Parent terms: is a ectodermal placode formation; part of otic vesicle formation
Aspect: biological process
Evidence codes: ISS sequence or structural similarity

Genes annotated directly (1):
- PROX1 (prospero homeobox 1): involved in, ISS PMID:11789987
